microRNA set: cholesterol efflux (GO:0033344)
Species: Mus musculus
Database: miEAA, GO Annotations indirect mature

microRNAs (38):
- mmu-miR-301b-3p
- mmu-miR-340-5p
- mmu-miR-297a-5p
- mmu-miR-9-5p
- mmu-miR-19b-3p
- mmu-miR-26b-5p
- mmu-miR-425-5p
- mmu-miR-124-3p
- mmu-miR-149-5p
- mmu-miR-1981-5p
- mmu-miR-362-3p
- mmu-miR-203-3p
- mmu-miR-1971
- mmu-miR-144-3p
- mmu-miR-804
- mmu-miR-3572-3p
- mmu-miR-3089-5p
- mmu-miR-136-5p
- mmu-miR-340-3p
- mmu-miR-33-3p
- mmu-miR-223-3p
- mmu-miR-24-3p
- mmu-let-7b-5p
- mmu-miR-122-5p
- mmu-miR-142a-5p
- mmu-miR-706
- mmu-miR-329-3p
- mmu-miR-362-5p
- mmu-miR-5120
- mmu-miR-33-5p
- mmu-miR-1195
- mmu-miR-7b-5p
- mmu-miR-17-5p
- mmu-miR-26a-5p
- mmu-miR-758-3p
- mmu-miR-1892
- mmu-miR-324-3p
- mmu-miR-665-3p
